PLAAT1 (Homo sapiens): relations recorded in curated interaction databases

PLAAT1 interacts with ALKBH7 (BioGRID) [PMID 33961781]; APP (BioGRID) [PMID 21832049]; C19orf38 (BioGRID) [PMID 33961781]; CCDC103 (IntAct/BioGRID) [PMID 32296183]; DNAJC5 (BioGRID) [PMID 33961781]; GPANK1 (IntAct/BioGRID) [PMID 32296183]; HGS (IntAct/BioGRID) [PMID 32296183]; POU6F2 (IntAct) [PMID 32296183]; TLX3 (IntAct/BioGRID) [PMID 32296183]; UBQLN1 (IntAct/BioGRID) [PMID 32296183]; ZIC1 (IntAct/BioGRID) [PMID 32296183].